Organism: Gallus gallus
Source: miRDB v6.0
Method: targets predicted by MirTarget, scored from 50 to 100; a score above 80 is most likely real

Predicted targets, score 80 to 90 (72):
ACAP3 ACER3 ARF1 ATG10 ATG16L2 ATP13A3 CALCR CBX4 CDK6 COG5 COL4A4 COPB1 CPEB2 DENND3 EDN2 EED EIF3B EXOSC7 FOXN1 GCC2 GNAO1 GOSR1 GPR149 GPT2 GRIK3
H6PD HERC2 HLCS IFTAP IGDCC4 IL18R1 ING2 IQSEC1 IRS4 KCNH5 KHDRBS2 MFSD2B MRGPRH MTMR4 MTUS1 MYD88 MYOZ1 NIPA1 PDE10A PHYH PIGG PLEKHD1 PRTG PSD2 PURA
RAB38 RANBP3L RBM15 RBM27 RCAN3 RFKL RFNG RHBDL3 SDK1 SEMA5A SLC26A9 SLC7A11 SNTG1 SPRED1 SYNJ1 SYT2 TARDBP TBCK THUMPD1 TTC3 UTS2R ZFP36L2

Predicted targets, score 90 to 100 (39):
ABHD18 ACBD5 AGA ARHGEF3 BECN1 CTTNBP2NL CZIB FAM177A1 FBN2 GGNBP2 HDAC2 HIF1A HMBOX1 HMBS ITGA9 KCNJ5 KCNQ2 LOC423499 MET MXRA8 NHS NOX4 NT5DC3 PBX3 PLXNA4
PRPF18 RFLNA SH3YL1 SLC38A11 SOWAHC ST6GAL2 SUCO TIAM1 TMEM141 TMEM201 WBP1L XKR6 XPO5 ZNF652

Transcript models since retired from RefSeq, score 80 or more (67):
XM_004947102 XM_015277147 XM_416699 XM_015280885 XM_015294102 XM_015274672 XM_004947100 XM_015291594 XM_004935790 XM_004947758 XM_015277150 XM_015280716 XM_015277832 XM_015296635 XM_015277833 XM_015277149 XM_015277151 XM_004947099 XM_004941621 XM_015277155 XM_015288854 XM_015293464 XM_004938382 XM_015300475 XM_015272706
XM_015300478 XM_015281364 XM_015296639 XM_004944731 XM_015292238 XM_015288740 XM_015300479 XM_015282266 XM_015277156 XM_015280040 XM_015277711 XM_015282267 XM_015293455 XM_004943327 XM_015277148 XM_015293048 XM_015280488 XM_004936503 XM_015295865 XM_421732 XM_015291646 XM_015294103 XM_015299657 XM_015299236 XM_015285126
XM_015293465 XM_015282265 XM_015291648 XM_015294105 XM_015285120 XM_015296637 XM_015293232 XM_015277828 XM_015277154 XM_015296636 XM_004934965 XM_004941619 XM_015277159 XM_415936 XM_015278533 XM_015277153 XM_015300476

microRNA: gga-miR-7481-3p
